# 15846300-Table2c

Organism: Homo sapiens
Source: Harmonizome dataset GeneSigDB Published Gene Signatures
Set type: PubMedID
Association: gene-PubMedID associations by PubMedID of publication reporting gene signature
Measurement: association by data aggregation

Genes (24):
- RB1CC1 (RB1 inducible coiled-coil 1)
- ELK4 (ETS transcription factor ELK4)
- GSK3B (glycogen synthase kinase 3 beta)
- SOCS2 (suppressor of cytokine signaling 2)
- CDC6 (cell division cycle 6)
- PCDH1 (protocadherin 1)
- PDGFRA (platelet derived growth factor receptor alpha)
- MAT2A (methionine adenosyltransferase 2A)
- TIMP3 (TIMP metallopeptidase inhibitor 3)
- TOB1 (transducer of ERBB2, 1)
- JUND (JunD proto-oncogene, AP-1 transcription factor subunit)
- IGF2R (insulin like growth factor 2 receptor)
- COL1A2 (collagen type I alpha 2 chain)
- CD58 (CD58 molecule)
- WT1 (WT1 transcription factor)
- DSP (desmoplakin)
- MAPK4 (mitogen-activated protein kinase 4)
- ACTG2 (actin gamma 2, smooth muscle)
- CD164 (CD164 molecule)
- PPP1R12B (protein phosphatase 1 regulatory subunit 12B)
- TNFRSF11B (TNF receptor superfamily member 11b)
- BDNF (brain derived neurotrophic factor)
- TSC22D1 (TSC22 domain family member 1)
- SDC4 (syndecan 4)

Study: PMID:15846300
Link: http://genesigdb.org/genesigdb/signaturedetail.jsp?signatureId=15846300-Table2c
